Organism: Macaca mulatta
Source: Gene Ontology annotations
Aspect: molecular function
Evidence codes: IBA biological aspect of ancestor; IEA electronic annotation

Genes annotated directly (3):
- TARS3 (threonyl-tRNA synthetase 3): enables, IEA; IBA
- TARS2 (threonyl-tRNA synthetase 2, mitochondrial): enables, IBA; IEA
- TARS1 (threonyl-tRNA synthetase 1): enables, IEA; IBA

GO term: threonine-tRNA ligase activity
Catalysis of the reaction: ATP + L-threonine + tRNA(Thr) = AMP + diphosphate + L-threonyl-tRNA(Thr).
Identifier: GO:0004829
Synonyms: threonyl-tRNA synthetase activity
Parent terms: is a aminoacyl-tRNA ligase activity
